GO term: collagen type XIX trimer
Species: Mus musculus
Database: Gene Ontology annotations
Description: A collagen homotrimer made of three alpha1(XIX) collagen chains, each presenting interrupted triple helical collagen domains. Localizes to basement membrane ECMs, not known to associate with any fibrillar collagens that are predominantly found in the interstitial extracellular matrix.
Identifier: GO:1990318
Parent terms: is a collagen trimer; is a extracellular protein-containing complex; part of collagenous component of basement membrane
Aspect: cellular component
Evidence codes: IEA electronic annotation; TAS traceable author statement

Genes annotated directly (1):
- Col19a1 (collagen, type XIX, alpha 1): part of, TAS PMID:31823868; IEA
